# HOXC6 (homeobox C6)

Organism: Homo sapiens
Source: ChEA3 tissue library, cervix
Content: genes co-expressed with the factor in samples of this tissue

Co-expressed genes (300):
HOXC9, ANKRD13B, CCNO, CCDC137, HOXC8, ASIC3, PDXP, CCER2, CBX2, DNAJA3, MNX1, CLDND2, SOX12, FBXL16, TSEN54, HOXC4, KCNQ4, DNMT3B, UBE2O, SMIM45, INPP5J, QRICH1, MLF2, ZIC2, PRR7,
MIR1199, PRRT1, C19orf73, TRAP1, HSD17B1P1, ADAMTSL5, FAM229A, ISL2, TEAD4, ZGLP1, RBPMS2, HOXB5, REPIN1, MCAT, C6orf136, ALG3, CA11, PEMT, ENTREP3, CRYBB3, NELFCD, ADM5, PELP1, MPV17L2, SIRT3,
CBS, INO80E, UNK, CCNE1, SIGMAR1, EFNA2, STX10, YJEFN3, FAM131C, POMGNT2, DNAAF3, TLE2, AGAP3, TMEM94, GLI1, CXXC1, MMP15, ANKRD23, DHRS11, ANO8, HOXC11, LRFN1, MCIDAS, NME4, FOXO6,
DRC4, TMUB1, PAQR6, CNNM3, SDF2L1, RPRM, DLX3, RP4-740C4.5, TMEM147, HOXD9, CD70, TFAP2A, CTU1, PARP3, BSG, CBX8, NPRL3, DLX2, NPTX1, NIPSNAP1, METTL26, STRA13, NRGN, UCN, ZNF580,
ZMYM3, UNC119, ATN1, ASPHD1, SLC25A39, DAZAP1, CDPF1, TAB1, SYPL2, DECR2, TUFM, KMT5C, ARRB2, S1PR5, NR2F6, POLRMTP1, VKORC1, USP2, LIN7B, AC112497.1, RTN4R, DLX4, GBX2, HOXC13, FAM171A2,
IMPDH1, SLC7A5, MON1A, TMEM177, WASF1, ICAM5, ITPKA, DNAAF5, SCARB1, ASPNAT, MRPL23, SAC3D1, TMEM37, DRD4, SNRNP25, PLPPR2, DLX1, PYCR1, SOX18, BRSK2, ZNF384, CHKB-CPT1B, AC145212.2, ANKRD39, GCGR,
MBOAT7, WNT6, RP11-834C11.12, UBTF, PEX5, OTX1, ROGDI, ORAI1, SETD1A, TLX3, THOP1, PODXL2, EMC6, CALY, PGP, TTC9B, NICOL1, MEF2B, REEP6, FAM78A, TMEM160, GEMIN8P4, RNF44, MRPL34, NMRAL1,
IGSF8, RNPS1, NXPH4, MRPS34, PAFAH1B3, CTXN1, ABHD6, MADCAM1, PPP5C, ENTPD2, NPRL2, PPFIA3, RTN2, GRINA, PIERCE1, AIFM1, PNKD, PSEN2, PRMT7, CHCHD10, LRRC26, TESC, MRPL4, USP21, NKX2-8,
KREMEN2, AMH, TJAP1, PCGF2, SYCE3, GAMT, EPOR, DDX54, FAM234A, P2RX5, HHIPL2, IDH3G, CNOT3, RP11-259G18.1, CFL1P5, ATP6V0C, BARX1, AC006011.4, RTN4RL2, CLK2, FAM167B, ACO2, COASY, MAP3K10, RTL8A,
RP11-80H5.5, SLC25A22, AKAP17A, G6PC3, NDUFB10, CRTC2, NR1H3, STK32C, HOXD4, MIF, C19orf81, HCN3, CSAG4, BPIFB4, TRIM65, KRI1, GFY, GOLGA8UP, AC068134.10, GPR3, ULK3, NKX2-1, PAGE1, OGDHL, CD19,
SNRPA, RHOV, RGL3, PDF, TMCC2, CITED2, GDF1, AC129492.1, SPOUT1, MDC1, UBE2M, SYNGR3, SELENOO, MRPL41, HPDL, SLC25A28, AKT1S1, DDX41, KLF2P1, FXR2, NHLH1, HPD, RAP1GAP, AUP1, YIF1B,
CLDN15, GPER1, SYT7, B4GALT3, NPR1, B4GALT2, NUP62, FAM222A, RANBP3, DMAP1, PRICKLE3, BCL9, SRRT, HEY2, MRPL38, GCAT, FBXL15, CTRL, C1QTNF12, NOP2, PTBP1, ATP13A1, GRIN1, NAA80, SNCG
